MP_INCREASED_RENIN_ACTIVITY
Mus musculus, MSigDB 2026.2.Mm, Mammalian Phenotype Ontology

greater than the normal ability of this enzyme to cleave angiotensionogen and create angiotensin I

Exact source: MP:0005582

Members (13):
Ace, Agtr1a, Cyp11b2, Drd3, Nos2, Nr3c1, Nr3c2, Ptger1, Slc12a1, Slc5a2, Vav2, Vav3, Vdr
